Organism: Canis lupus familiaris
Source: Gene Ontology annotations
Aspect: biological process
Evidence codes: IEA electronic annotation

Genes annotated directly (3):
- CCL19 (C-C motif chemokine ligand 19): involved in, IEA
- CCL21 (C-C motif chemokine ligand 21): involved in, IEA
- GPR183 (G protein-coupled receptor 183): involved in, IEA

Further genes annotated to more specific terms (1):
CCR7

GO term: dendritic cell chemotaxis
The movement of a dendritic cell in response to an external stimulus.
Identifier: GO:0002407
Parent terms: is a leukocyte chemotaxis; is a dendritic cell migration
Child terms with annotated genes: myeloid dendritic cell chemotaxis (2)
